# Lubs X-Linked Mental Retardation Syndrome

Organism: Homo sapiens
Source: Harmonizome dataset DisGeNET Gene-Disease Associations
Set type: disease
Association: gene-disease associations curated from genetic association studies
Measurement: genetic association by data aggregation from genome-wide association and other genetic association studies

Genes (11):
TYRP1, TBPL1, CDT1, NF1, MECP2, MSH3, IRAK1, NSD1, PLP1, EBPL, ELK3

Link: https://www.disgenet.org/browser/0/1/0/C1846058
